BRD9 (Homo sapiens): relations recorded in MSigDB transcription factor motif sets

BRD9 has its expression controlled by GABPA; GABPB2; IRF1; SPI1.